# hsa-miR-3647-3p

Organism: Homo sapiens
Source: Harmonizome dataset TargetScan Predicted Nonconserved microRNA Targets
Set type: microRNA
Association: target gene-microRNA associations predicted using nonconserved miRNA seed sequences
Measurement: association by computational motif search

Genes (960):
TSPAN2, DIMT1, CBLIF, IL1R1, SOCS4, RPS6KA6, GAREM1, MPPED2, PLAG1, CDKN2A, SLC35A3, ECM2, NOP58, PKHD1, SLC66A3, RBMY1B, CEP78, RBMY1F, RBMY1E, RBMY1D, NUDCD2, ASPN, CTNNBIP1, PCDH15, FOXA2,
BRD10, WDR33, BCOR, RFESD, RBMY1J, SNAPC1, FGF23, IMMP2L, HMCN1, RPP30, HAPLN3, IL17RB, MCM9, ZNF708, CEP290, BKGD, RAD51AP1, HEATR5A, WDR5, APOBEC3A, LRRC34, POGLUT3, CEP95, KRTAP4-4, SSPN,
CC2D1B, FAM81A, KLB, SGCG, RBMY1A1, GCG, SMAGP, NUP107, MTRR, PARPBP, IGSF10, DNAI7, CAV2, PYHIN1, SMAD1, PDE3B, RAD54B, TEX14, FBXW4, FYRD1, TCP1, NUDT9, AKAP19, NANP, PRR16,
GABRG1, ZNF396, PPP2R5C, RBBP9, FAM13A, HINT3, ZRANB3, DCAF6, ARV1, PIGA, JAM2, LCLAT1, IFNA14, ARHGAP6, EFCAB6, FADD, RIDA, LMAN1, GAB2, CEP68, CCL13, FRG2, KIF5A, KLHL20, MMUT,
GINM1, PDC, GNAL, RECQL, NID2, CYP4F3, C4orf51, OR2L13, CEP43, RNF180, PRELID3B, ZXDC, MKLN1, LVRN, PCCA, PCDH11Y, PCDH11X, DOK5, ADGRG2, BANK1, FAM149B1, PRKD3, ADH6, SH3D19, ZNF227,
FRG2C, CLCA1, ANGEL2, SUPT7L, NEUROD6, ARPP19, SCAI, CEP63, CAMSAP1, BACH1, CLEC12B, BTBD1, HOOK1, IFNA4, PRPS1, RLIG1, NUF2, MEIOC, STXBP5L, N4BP2, CCL7, CLIC6, HAS3, SIKE1, PLEKHH2,
TDRKH, TMEM70, GYPA, CCDC59, ZNF184, ZNF518B, PLSCR4, KIAA0825, TXNDC16, ARHGEF6, WTIP, PCDHB2, EEF1AKMT2, SNAI2, ANKRD33, TSHR, TTLL1, ZNF468, RLN1, ODF2L, CPB2, SLCO4C1, DHX29, CXCL12, SUMO1,
IFNA10, ARF6, CCDC102B, VPS53, CHSY3, IFNA17, IFNA16, TMEM168, ZNF143, ADD1, CTSE, SLC12A3, EPHA3, SEMA3C, MAP7, SYNPO2, CRIPAK, ZNF770, ARFIP1, UBXN4, FAM162A, SKA1, TFPI, ZNF597, GGA2,
SRD5A2, ITSN2, ZDHHC20, DOCK11, CPED1, SEC24D, CMBL, FSD1L, DNAJC24, CHD1L, ASB5, LRPPRC, NAPEPLD, SPTSSA, GALNT13, FHOD1, TM2D3, PPHLN1, ABCC4, BMPR1A, TRIM9, CEP72, ITGAD, ZNF559, CIP2A,
SAV1, MYOC, ARCN1, ACTR3, FH, DTD1, MRPL44, ACBD5, CFAP418, FXR1, VAX1, NBR1, LEPR, CFAP53, CCDC39, ANXA13, ADAM28, GNAI3, P2RY12, PTPRC, ZNF680, COL21A1, BNIP3, MAP3K8, HMGB1,
ST6GALNAC1, MTRNR2L4, VPS13B, DEFB118, GREM1, AMDHD1, ZNF461, MERTK, G3BP1, HMGN4, ZNF761, CASQ2, FMO3, RERG, BIN3, PNPLA4, PGGT1B, PGM3, SPESP1, ATP12A, MCCC2, TRAPPC13, E2F8, C4BPB, LATS2,
PIP4P2, FAM53C, PSG2, PSG5, FBXO21, SLC30A10, CCDC82, SCP2, VPS13C, INPP5B, INPP5F, PRDX3, XPO5, NEFH, FGF7, ZNF765, MNDA, WDSUB1, CYC1, CYP39A1, RPN1, DENND4C, IFNGR2, MACC1, TGIF1,
PLPPR1, ZNF709, PRSS12, CCR1, SMKR1, ZNF626, IL5, CFAP65, FKTN, STAU1, SMCHD1, GLYATL1, DRAM1, FBXO43, MRPL1, SLC6A15, ADAM9, NFE2L3, ITM2B, COLEC12, PRIM1, ZDHHC21, CCRL2, KHDRBS1, UNG,
HELQ, RAB10, OLFM4, HS3ST3A1, MCF2, PTGFR, SCML2, L2HGDH, VPS26A, C1QTNF7, STPG2, SNCAIP, ZNF234, PSG3, SRP9, IFNA21, TMEM182, RPL7A, KCNIP4, UGT2A1, KITLG, NPM1, PUS7L, MAP9, TRIM14,
MBNL1, YPEL1, TMPRSS11B, NTRK2, ATP8B4, PDIK1L, PDE1A, RELL1, LRRC58, LTBP1, PANK1, MARCHF6, LTBP4, ZNF250, MMP28, GIMAP4, TMEM38B, CALCRL, RAB3B, EML5, MCM4, SCEL, RRM2B, PTGS2, UGT2A2,
XXYLT1, CCER1, CNTNAP4, ZNF860, ZNF638, RPL30, TNFSF10, GLRB, RUFY2, DENND1B, WIF1, WFDC8, ZFP42, GDPD1, SLC14A1, ERICH3, BRWD1, LPAR4, CAMK2D, MCM8, PARG, CNKSR3, ARL6, UBL3, CDH19,
SPTA1, SLC35F4, ZMYND11, CHRAC1, HTR2C, WDR45B, TNFRSF21, NCAM1, DNAJC15, PDCL, PACRGL, UGT2A3, RCL1, FMN2, LACTB, RCOR3, NCAN, DNAJC19, CEP57, CHM, EIF2AK2, STK17B, GASK1A, MED28, CSRP3,
RFK, LACC1, TBC1D4, PLSCR1, C9orf152, GULP1, SLC30A4, TNFSF18, SLC9C2, ANKRD34B, CXCL8, EIF4E3, RPL17-C18orf32, SEC22B, PFDN4, ATOSA, PDZK1, THAP5, CD163, RAB1A, TPRG1, RWDD3, CLIC2, COQ7, CRISP3,
STRIP2, ZNF805, NUDT11, LCOR, HEATR6, SGO2, PCID2, ANXA3, ALDH3A2, CLEC6A, TAF5L, SOAT1, ATP10D, PLAC8, SAMD11, CRHBP, ADI1, MRPL30, XPOT, THBS4, ZNF114, GSDMA, NKAIN3, BCCIP, SLC9D1,
CWF19L2, PKD2L2, HFE, NEBL, SLC25A21, IFT54, TSPAN13, ZFP3, MS4A3, GHSR, KIAA0753, ZC3H6, LRP2BP, ENTPD5, EMC2, TRIO, RNASEL, CCDC121, SLC4A7, RFLNB, SLC12A1, MTERF1, ATF1, PREPL, HECTD2,
CNTLN, SLFN12, SPATS2L, GCA, HTR2B, SPDYE5, SPDYE3, AZI2, BRMS1L, STAT1, FERRY3, RAB4A, MANEA, LRRN1, DCAF12L1, OTUD6B, PTPDC1, PEG10, SLC15A5, USF2, C1orf226, PIWIL4, MPDZ, CASP8, ZNF20,
CASD1, C6, PABPC4L, H1-0, TRIM33, SLCO1A2, TNFSF15, SH2D1B, TTC13, ATP6V1A, KBTBD6, FAT1, TTC14, AADACL2, SMU1, NEXN, ZBTB6, SDR16C5, PAH, UCHL3, FNDC3B, GEMIN8, ST18, ACTR6, NUDT19,
TMEM184B, NMUR2, NLRP11, KCNH1, ZNF766, STOX1, PFDN1, CAND1, CLCN5, HMGB2, RAC2, EPS15, ALG13, TMEM128, AHI1, SNRPA1, NARS2, FEM1C, RNF128, CEMIP, STYK1, KRTAP4-3, TMPRSS15, CCDC127, NME9,
RIPOR3, DSG2, SKIC3, PITRM1, CTH, FAM110B, ZNF200, JRKL, HNRNPF, BCAS2, FAM169A, KHNYN, SPOCK3, CLCN3, SYNE2, RNLS, RBAK, DHX36, DAB2, KLHL31, ANKRD45, C18orf54, NBEAL1, SPDYE1, SPDYE6,
VTA1, MMP13, DNAL1, ZNF670, MORC1, PDS5B, PPIP5K1, AS3MT, TRAT1, STX16, RNGTT, BHMT, FAM149A, MASP1, HSFX2, MAGEA11, PPP1R3D, NOL4, ASH1L, TBR1, FUT9, DCPS, SERPINB8, SLC8A2, ZCCHC8,
SPRYD7, SERINC5, ANO6, SCAND3, PIKFYVE, DNAJC12, PCLO, MYO5C, SEZ6L, RETREG2, PDE6A, EPB41L2, UNC5CL, NHS, TMOD3, GALNT3, DUSP5, SLC8A1, KIF14, PRMT2, ESF1, IFNW1, FAM133B, SLC16A9, HSFX1,
SAMD9, CRNKL1, PTPN20, MICU3, MAP2, DYNLT3, C9, SDHD, CSN2, SPMIP4, METTL2A, RBM12B, CLIP4, CENPS, PCDHB12, PCDHB11, PPP1R12A, ADIPOR2, USP9X, USP9Y, TET2, PAK5, ALDH3A1, LEF1, C8orf88,
RHOU, CDKN2C, OLIG2, ZNF546, ALPK2, ERLIN2, ATPSCKMT, RGS13, ATF3, METTL2B, TNFAIP8, MREG, MDM4, MITF, FLVCR1, NIFK, PLRG1, FUCA1, WDR76, CCT5, TFRC, CR1, PARP16, RAP2C, KIF11,
ZNF296, HDAC9, LY6G5B, TIMCC, KLHL4, ZNF25, HTATIP2, WDHD1, KLHL32, TMTC4, FRA10AC1, FMR1, FAM135A, C15orf40, NME7, PEX5L, MAML2, DNAJB7, CCL20, PEX13, FAM161A, MGLL, C1QL3, CASP7, SUCO,
ADAMTS18, PRSS37, SCARF1, NADK2, RPGR, PHTF2, LRCH1, GRIN2A, PLAGL1, PDCD2, GBP6, CNEP1R1, NOP14, ALG14, NETO1, IFT81, SDE2, ZNF14, RNF170, NSMAF, AKTIP, ETNPPL, SEPTIN10, ENPP2, DDI1,
ASF1A, RNF17, CUL4B, QNG1, DYNLL1, DUSP10, PRLR, LBR, AADAC, PRR23C, SEC61B, MRPL15, SDCCAG8, KEAP1, RANBP6, EFNA5, PPM1B, TTC9, EIF3A, SOWAHC, ARMC1, SPTY2D1, NAA25, GTSE1, CAPRIN1,
IP6K2, NUB1, INSM1, NAA30, TEX30, SPG11, EXOSC6, LRRC8B, ZNF750, GIN1, MYNN, SERPINB7, SHISA2, DNAJB4, DNAI4, ASTN2, NXPH2, SRI, RAB3IP, STK17A, SH3BGRL, PSMD5, GET1, KCNC2, WBP2NL,
TSNAX, H2AZ2, SOX2, ANAPC16, ZCRB1, ZCCHC9, KAT2B, CTSF, ZMAT3, TMEM50A, SRSF4, MBTD1, VWA1, MPPE1, STARD8, NLRP9, WSB2, TMEM178A, OOSP2, PAPSS2, WDR72, CAV1, COMMD3, ALDOB, HS6ST2,
PECAM1, NR2F2, CLEC2D, PABIR3, CLOCK, CSTB, TNPO2, SFTA3, KLHL23, CEACAM7, TMEM108, HOXA11, RALGAPA2, NPAT, CDC42EP4, NEUROD4, SLC23A1, ZNF354C, MGA, AJAP1, SHISA3, TRIM7, MAPK9, DNAJC2, PTPRS,
DHODH, MIF4GD, COL6A3, ZFY, ITM2A, KDELR3, RTKN2, PPFIBP1, HMGCLL1, TMEM65, GIGYF2, PIK3C2B, TSLP, TCEAL1, AKAP6, ISL1, WDR36, TNFRSF19, NET1, CRACD, RCHY1, LGALSL, TMEM248, PARN, SLC35G1,
PALB2, LMBRD2, CSMD3, EPPIN, LPXN, BRF1, CUL3, PLCB4, PTER, ZNF75A, MCOLN2, PHOSPHO2-KLHL23, COL4A1, NEGR1, CARINH, SPATA6, LINC02694, ZNF320, BIVM, SLC1A2, CSN1S1, CXCR6, MRPL22, USP29, LINC01600,
SCCPDH, HBP1, SEMA6D, ZNF552, CD1B, POLK, ZNF623, ISY1, RCBTB2, TMEM64, ME2, SKA2, CAMSAP2, TXLNB, MOCS3, HNMT, PABPC5, GJB2, LGI1, MSR1, CRISPLD1, PTGR3, METTL16, OSTM1, POLR2F,
DAZL, IL23R, BPHL, CEP135, GNA12, SET, TM4SF20, SNRPGP15, LINC01205, RALGAPA1, H3-5, KRTAP4-2, CENPK, SMC4, ZNF813, DYNLT5, TRAPPC10, SLC10A7, KIAA1755, HINT1, PTAR1, DSCR4, ACSL6, SMNDC1, AP1S2,
TMEM123, CCDC77, BICD1, FAM199X, MAGEB6, PKIB, AMOT, GPC6, MMRN1, C1orf210

Link: http://www.targetscan.org/cgi-bin/targetscan/vert_70/targetscan.cgi?mirg=hsa-miR-3647-3p
